Organism: Mus musculus
Source: miEAA, GO Annotations indirect mature

microRNAs (14):
- mmu-miR-34b-5p
- mmu-miR-495-3p
- mmu-miR-7b-5p
- mmu-miR-101a-3p
- mmu-miR-19b-3p
- mmu-miR-15a-5p
- mmu-miR-30b-5p
- mmu-miR-876-5p
- mmu-miR-146a-5p
- mmu-miR-9-5p
- mmu-miR-24-3p
- mmu-miR-23b-3p
- mmu-miR-1a-3p
- mmu-miR-17-5p

microRNA set: enteroendocrine cell differentiation (GO:0035883)
